# 5-oxoprolinase (ATP-hydrolyzing) activity

Organism: Drosophila melanogaster
Source: Gene Ontology annotations
Aspect: molecular function
Evidence codes: IBA biological aspect of ancestor; ISS sequence or structural similarity

Catalysis of the reaction: 5-oxo-L-proline + ATP + 2 H2O = L-glutamate + ADP + 2 H+ + phosphate.

Genes annotated directly (1):
- CG4752 (uncharacterized protein): enables, ISS; IBA

Identifier: GO:0017168
Parent terms: is a hydrolase activity, acting on carbon-nitrogen (but not peptide) bonds, in cyclic amides
